# Lung vsmcs, Brain

Organism: Homo sapiens
Source: singleCellBase
Tissue: Brain

Markers, PMID 32961131 (13):
ACTA2, CD248, COL6A3, CSPG4, EBF1, FOXS1, HOXB2, HOXB4, KCNJ8, MYL9, PDGFRB, RGS5, TAGLN

Papers: Single-Cell Analyses Identify Brain Mural Cells Expressing CD19 as Potential Off-Tumor Targets for CAR-T Immunotherapies
